Organism: Mus musculus
Source: Alliance of Genome Resources disease annotations
Evidence codes: IEA electronic annotation

Associated genes (33):
- C4a (complement C4A): implicated via orthology, IEA based on C4A (Hsa)
- C4b (complement C4B): implicated via orthology, IEA based on C4A (Hsa)
- Cat (catalase): implicated via orthology, IEA based on CAT (Hsa) | marker via orthology, IEA based on CAT (Hsa)
- Comt (catechol-O-methyltransferase): implicated via orthology, IEA based on COMT (Hsa)
- Ctla4 (cytotoxic T-lymphocyte-associated protein 4): implicated via orthology, IEA based on CTLA4 (Hsa)
- Esr1 (estrogen receptor 1 (alpha)): implicated via orthology, IEA based on ESR1 (Hsa)
- Foxd3 (forkhead box D3): implicated via orthology, IEA based on FOXD3 (Hsa)
- H2-Aa (histocompatibility 2, class II antigen A, alpha): implicated via orthology, IEA based on HLA-DQA1 (Hsa)
- H2-Ab1 (histocompatibility 2, class II antigen A, beta 1): implicated via orthology, IEA based on HLA-DQB1 (Hsa)
- H2-Eb1 (histocompatibility 2, class II antigen E beta): implicated via orthology, IEA based on HLA-DRB1 (Hsa)
- H2-Eb2 (histocompatibility 2, class II antigen E beta2): implicated via orthology, IEA based on HLA-DRB1 (Hsa)
- Hgf (hepatocyte growth factor): implicated via orthology, IEA based on HGF (Hsa)
- Hspa1a (heat shock protein family A (Hsp70) member 1A): implicated via orthology, IEA based on HSPA1A (Hsa)
- Ifng (interferon gamma): implicated via orthology, IEA based on IFNG (Hsa)
- Il13 (interleukin 13): marker via orthology, IEA based on IL13 (Hsa)
- Il17a (interleukin 17A): marker via orthology, IEA based on IL17A (Hsa)
- Il1a (interleukin 1 alpha): marker via orthology, IEA based on IL1A (Hsa)
- Il2 (interleukin 2): marker via orthology, IEA based on IL2 (Hsa)
- Il4 (interleukin 4): marker via orthology, IEA based on IL4 (Hsa)
- Mbl2 (mannose-binding lectin (protein C) 2): implicated via orthology, IEA based on MBL2 (Hsa)
- Myg1 (melanocyte proliferating gene 1): implicated via orthology, IEA based on MYG1 (Sce)
- Ncstn (nicastrin): implicated via orthology, IEA based on ncstn (Dre)
- Nlrp1a (NLR family, pyrin domain containing 1A): implicated via orthology, IEA based on NLRP1 (Hsa)
- Nlrp1b (NLR family, pyrin domain containing 1B): implicated via orthology, IEA based on NLRP1 (Hsa)
- Psmb9 (proteasome (prosome, macropain) subunit, beta type 9 (large multifunctional peptidase 2)): implicated via orthology, IEA based on PSMB9 (Hsa)
- Ptpn22 (protein tyrosine phosphatase, non-receptor type 22 (lymphoid)): implicated via orthology, IEA based on PTPN22 (Hsa)
- Sod2 (superoxide dismutase 2, mitochondrial): implicated via orthology, IEA based on SOD2 (Hsa)
- Tgfb1 (transforming growth factor, beta 1): marker via orthology, IEA based on TGFB1 (Hsa)
- Tlr2 (toll-like receptor 2): implicated via orthology, IEA based on TLR2 (Hsa)
- Tlr4 (toll-like receptor 4): implicated via orthology, IEA based on TLR4 (Hsa)
- Tnf (tumor necrosis factor): marker via orthology, IEA based on TNF (Hsa)
- Tyr (tyrosinase): implicated via orthology, IEA based on TYR (Hsa)
- Vdr (vitamin D (1,25-dihydroxyvitamin D3) receptor): implicated via orthology, IEA based on VDR (Hsa)

Further genes annotated to more specific terms (1):
Dstyk

Disease: vitiligo
An autoimmune disease that causes depigmentation of patches of skin resulting from loss of function or death of melanoctyes.
Identifier: DOID:12306
Synonyms: SLEV1; vitiligo-related systemic lupus erythematosus; VTLG
Parent terms: is a autoimmune disease of skin and connective tissue; is a Hypopigmentation
Child terms with annotated genes: hereditary spastic paraplegia 23 (1)
